Set: REST_K562_hg19_3 (part 1 of 2)
Species: Homo sapiens
Database: Harmonizome dataset ENCODE Transcription Factor Binding Site Profiles
Set type: transcription factor binding site profile
Association: gene-transcription factor binding site profile associations by binding of transcription factor near transcription start site of gene in cell line
Measurement: transcription factor DNA-binding by ChIP-seq

Genes (3145):
AAGAB, AAMDC, AARS1, AATF, ABCA15P, ABCA7, ABCB6, ABCB8, ABCC4, ABCC5, ABCC8, ABCD4, ABCF2, ABHD14A, ABHD14A-ACY1, ABHD14B, ABHD2, ABHD5, ABLIM2, ABT1, ACAP3, ACD, ACE, ACER2, ACHE,
ACLY, ACOT13, ACOX1, ACP2, ACP5, ACSF3, ACSL6, ACTB, ACTG1, ACTL6B, ACTN1, ACTN2, ACTN3, ACTR3, ACTR3C, ACVR1, ACVR1C, ACYP1, ADAM10, ADAM15, ADAM17, ADAMTS3, ADAMTSL4, ADARB1, ADAT2,
ADCYAP1, ADD1, ADGRD1, ADGRL1, ADH5, ADNP, ADO, AGAP1, AGAP3, AGBL3, AGFG1, AGK, AGO1, AGPAT2, AGPAT5, AGPS, AGRN, AGRP, AGTRAP, AHCTF1, AHCYL1, AHI1, AHI1-DT, AHNAK, AHSA2P,
AIDA, AIF1L, AIMP2, AK8, AKAIN1, AKR1A1, ALAD, ALDOA, ALG2, ALG3, ALK, ALKBH2, ALKBH3, ALKBH4, ALKBH6, ALPL, ALS2, AMD1, AMER3, AMZ2P1, ANAPC2, ANK1, ANKHD1, ANKHD1-EIF4EBP3, ANKMY2,
ANKRD10, ANKRD13B, ANKRD13D, ANKRD17, ANKRD29, ANKRD34C, ANKRD37, ANKRD40, ANKRD45, ANKS3, ANKS6, ANLN, ANO6, ANO8, ANP32B, ANP32E, ANPEP, ANTKMT, ANTXR2, ANXA5, ANXA6, AP2A1, AP2S1, AP3B2, AP3S2,
AP4M1, AP4S1, APAF1, APBB1, APIP, APLP2, APOM, APPBP2, APPL1, AQP10, AQP11, AQP8, ARAF, ARF3, ARFIP1, ARGFXP2, ARHGAP17, ARHGAP21, ARHGEF11, ARHGEF12, ARHGEF40, ARID1B, ARL16, ARL4A, ARL4C,
ARL5B, ARL8B, ARMC5, ARPC1A, ARPC5, ARR3, ARRB1, ARRDC1, ARRDC2, ARRDC3, ART4, ARVCF, ASAH2B, ASB1, ASB13, ASCL4, ASF1A, ASH2L, ASIC4, ASPHD1, ASPSCR1, ASXL2, ATAD2, ATAD2B, ATAD3B,
ATF1, ATF6, ATF6B, ATF7, ATG10, ATG4D, ATL1, ATL2, ATL3, ATM, ATP1A1, ATP1A1-AS1, ATP1B3, ATP2A2, ATP2B4, ATP2C1, ATP5F1D, ATP5IF1, ATP5MC1, ATP6V0A1, ATP6V0B, ATP6V1A, ATP6V1B2, ATP6V1D, ATP6V1E1,
ATXN7L2, AUP1, AURKA, AURKAIP1, AXIN1, AXL, AZI2, B2M, B3GALNT2, B3GALT4, B4GALNT4, B4GALT7, B9D1, BABAM2, BAK1, BANF1, BARHL1, BATF2, BAZ1A, BAZ2A, BAZ2B, BBC3, BBLN, BBS1, BBS5,
BCAP29, BCAT1, BCAT2, BCDIN3D, BCL2L11, BCL2L13, BCL2L2, BCL2L2-PABPN1, BCL6, BCL7C, BCR, BDNF, BEGAIN, BEND3, BEND6, BEX1, BEX2, BEX4, BFAR, BHLHE40, BICDL1, BIRC2, BLCAP, BLM, BLOC1S6,
BLVRB, BMPR1A, BMPR2, BMS1P4, BNIP1, BOLA3, BOLA3-DT, BOP1, BORCS7, BORCS7-ASMT, BORCS8, BORCS8-MEF2B, BPIFA4P, BPTF, BRAF, BRD9, BRF2, BRICD5, BRINP1, BRIP1, BROX, BRPF1, BRSK2, BRWD1, BRWD1-AS1,
BSDC1, BSG, BSN, BSN-DT, BSX, BTBD19, BTBD2, BTG2, BZW2, C10orf71, C11orf21, C12orf57, C16orf95, C18ORF21, C19orf12, C19orf73, C1orf174, C1RL, C1RL-AS1, C20orf203, C22orf39, C2CD2L, C2CD3, C2CD4C, C2orf68,
C2orf69, C2orf76, C3orf80, C5AR2, C8orf33, C8orf82, CA1, CA10, CA8, CAAP1, CAB39, CABP1, CACNA1B, CACNB3, CACNG2, CACNG3, CAD, CADPS, CAHM, CALB1, CALCOCO2, CALM1, CALM3, CALU, CAMK2N2,
CAMKV, CAP1, CAPN15, CAPRIN1, CAPZA1, CARHSP1, CARMIL3, CARNMT1, CARS1, CARTPT, CASC3, CASD1, CASKIN2, CASP2, CASP3, CASS4, CAT, CATSPERZ, CAVIN1, CAVIN2, CBFA2T3, CBLB, CBLL1, CBLN1, CBS,
CBX3, CBX3P2, CBX5, CCDC107, CCDC12, CCDC14, CCDC159, CCDC57, CCDC6, CCDC7, CCDC71L, CCDC8, CCDC88A, CCDC9, CCDC92, CCDC97, CCNC, CCND3, CCNE2, CCNL1, CCRL2, CCT6A, CD37, CD55, CD58,
CD59, CD63, CD68, CDC123, CDC20, CDC27, CDC42, CDC42BPA, CDC42BPB, CDC42BPG, CDC42EP1, CDC42EP2, CDC42EP4, CDC42SE1, CDC45, CDC5L, CDC6, CDC7, CDC73, CDCA4, CDCA5, CDCA7, CDH22, CDH24, CDHR2,
CDK5, CDK5R1, CDK5RAP1, CDKN2AIP, CDKN2C, CDKN2D, CDT1, CDV3, CEACAM18, CEACAM5, CELA2A, CELF3, CELF4, CELF6, CELSR3, CEMIP, CENPB, CENPO, CENPP, CENPS, CENPS-CORT, CENPU, CEP15, CEP295, CEP350,
CEP43, CEP68, CEP95, CFAP276, CFAP298, CFAP299, CFAP57, CHAMP1, CHAT, CHCHD3, CHCHD4, CHD9, CHEK1, CHERP, CHGA, CHGB, CHKA, CHMP2A, CHMP6, CHPF, CHPT1, CHRNA2, CHRNB2, CHST11, CHTF8,
CIAPIN1, CIB1, CIDECP1, CILP, CIRBP, CIRBP-AS1, CISD3, CISH, CITED2, CITED4, CIZ1, CKB, CKS1B, CKS2, CLCN5, CLCN7, CLDN12, CLDN4, CLDND1, CLEC10A, CLHC1, CLK2, CLP1, CLSPN, CLTC,
CLVS1, CMAS, CMBL, CMKLR1, CMTR1, CNBP, CNGA3, CNN1, CNOT11, CNOT3, CNPPD1, CNPY3, CNPY4, CNRIP1, CNST, CNTN2, CNTNAP2, CNTNAP5, COA6, COG4, COL1A2, COL5A3, COLGALT2, COMMD2, COMMD4,
COMT, COPS7B, COPZ1, COQ2, COQ4, COQ6, COQ9, COX20, COX5A, COX7A2L, CPEB3, CPLX1, CPLX2, CPLX3, CPNE1, CPNE4, CPNE7, CPNE8, CPNE9, CPSF1, CPSF3, CPZ, CRB2, CREB3L4, CREG2,
CRH, CRIP2, CRKL, CRMP1, CRPPA, CRTAP, CRTC1, CRY2, CRYAB, CRYBA2, CS, CSNK2A2, CSPG5, CSRNP1, CST6, CSTF1, CSTF3, CTBP1, CTBP1-DT, CTCFL, CTDSP1, CTDSPL2, CTNNA1, CTNNA2, CTNNB1,
CTNND1, CTPS1, CTR9, CTU2, CTXN2, CUL1, CUL3, CUX1, CWC25, CWF19L1, CXCL2, CXCL3, CXXC5, CYB561, CYB5R4, CYFIP1, CYP26A1, CYP27C1, CYP3A5, CYP4F29P, CZIB, DAB2, DACT3, DAGLB, DAPK3,
DARS1, DBF4, DBI, DBX1, DCAF10, DCAF13, DCAF6, DCAKD, DCP1A, DCPH1, DCUN1D2, DCUN1D4, DDAH1, DDAH2, DDB1, DDB2, DDI1, DDI2, DDIT3, DDIT4, DDX1, DDX23, DDX24, DDX25, DDX39B,
DDX3X, DDX5, DDX51, DDX55, DDX59, DDX6, DEDD, DEDD2, DEF8, DEK, DENND1A, DENND4A, DENR, DERL1, DGAT1, DGCR2, DGCR5, DGCR6L, DGCR8, DGKD, DHRS3, DHX15, DHX29, DHX35, DHX38,
DHX57, DHX9, DIABLO, DIAPH1, DIDO1, DIP2A, DIRAS1, DISP2, DISP3, DKK3, DKKL1, DLK2, DLST, DLX1, DMRTC2, DMTF1, DNAAF5, DNAAF8, DNAI4, DNAJB12, DNAJB2, DNAJB6, DNAJB9, DNAJC11, DNAJC14,
DNAJC16, DNAJC8, DNAJC9, DNAJC9-AS1, DNER, DNLZ, DNM1, DNMT3A, DNPH1, DNTTIP2, DOHH, DOK3, DPAGT1, DPH2, DPP10, DPP9, DPY19L3, DPY19L4, DPYSL2, DPYSL4, DR1, DRC2, DRC8, DRC9, DRD2,
DRD3, DSC2, DSTYK, DTL, DTWD1, DUS1L, DUSP13B, DUSP23, DUT, DVL1, DVL3, DXO, DYNC1LI1, DYNC2I2, DYNLL2, DYNLRB1, DYNLT2B, DYNLT4, DYRK1A, DYSF, E2F3, E2F4, EBAG9, EBNA1BP2, ECE1,
ECE2, ECHDC1, ECM1, ECSIT, EEF1A1, EEFSEC, EFCAB7, EGFL7, EGR1, EHBP1L1, EIF1AD, EIF2B5, EIF2D, EIF2S1, EIF2S3, EIF3B, EIF3G, EIF3J, EIF4A2, EIF4E, EIF4E2, EIF4EBP1, EIF4G2, EIF5A, EIPR1,
ELANE, ELAPOR1, ELAVL3, ELL2, ELMOD3, ELOVL1, ELOVL2, ELOVL6, ELP2, EMC1, EMC3, EMC4, EME2, EML2, EML3, EMP2, ENO1, ENO1-AS1, ENOPH1, ENOSF1, ENPP1, ENTPD2, ENTREP3, EPAS1, EPB41L4A-AS1,
EPB42, EPC1, EPC2, EPCIP-AS1, EPHA10, EPHB4, EPM2A, EPOR, EPS15, EPS15L1, ERCC1, ERF, ERH, ERI2, ERP44, ERVK13-1, ESYT1, ETFB, ETNK1, ETS2, ETV1, ETV6, EXOC3, EXOC3-AS1, EXOC3L1,
EXOC8, EXOSC10, EXOSC3, EXOSC6, EXTL2, EZH1, EZH2, EZR, F11R, F2RL3, FABP5P3, FADS1, FADS3, FAF1, FAH, FAHD1, FAM111A, FAM133B, FAM161B, FAM162B, FAM168B, FAM174C, FAM184A, FAM227B, FAM241A,
FAM24A, FAM3C, FAM53C, FAM78A, FAM78B, FANCA, FANCD2, FASN, FASTK, FASTKD5, FBF1, FBLL1, FBRSL1, FBXL15, FBXL16, FBXL6, FBXO11, FBXO22, FBXO24, FBXO36, FBXO4, FCRLB, FCSK, FDX1, FEM1A,
FEM1B, FERD3L, FERMT3, FGD2, FGF18, FGFR1OP2, FHIP2B, FIMP1, FIZ1, FKBP14, FKBP1A, FKBP1A-SDCBP2, FKBP5, FKBP8, FKBPL, FKTN, FLJ36777, FLJ42351, FMNL3, FNBP1, FNDC3B, FNDC5, FOSL1, FOXG1, FOXJ3,
FOXN4, FOXO3, FPGS, FRG1, FRMD8, FSAF1, FSCN1, FSIP1, FSTL4, FSTL5, FTH1, FTL, FURIN, FUS, FUT8, FXYD5, FYN, G6PC3, G6PD, GABARAPL2, GABBR2, GABPB1, GABPB1-IT1, GABPB2, GABRA1,
GABRB3, GABRD, GABRG2, GAD1, GAD2, GADD45A, GADD45GIP1, GALE, GALNS, GALNT10, GALNT9, GAREM2, GAS2L1, GAS5, GATAD1, GATB, GATC, GCAT, GCLM, GCM2, GCN1, GDAP1, GDAP1L1, GDE1, GDF11,
GDI1, GDI2, GDPGP1, GEMIN7, GEMIN8P4, GET3, GET4, GFER, GFI1B, GFPT1, GGNBP2, GHSR, GID8, GIN1, GINM1, GINS3, GIPC1, GJA10, GJD2, GJD4, GLB1, GLRA1, GLRA2, GLRA3, GLRX2,
GLUL, GMEB2, GMPPA, GMPR, GNAO1, GNAO1-AS1, GNAQ, GNB1, GNB1L, GNB2, GNB4, GNG4, GNG5, GNPAT, GNPDA2, GNPTG, GOLGA1, GOLGA2, GOLGA4, GOLGA7B, GON7, GORASP2, GOSR2, GOT1, GP1BA,
GP1BB, GP6, GPATCH11, GPATCH2L, GPATCH3, GPBP1, GPC5, GPHN, GPHRB, GPR158, GPR26, GPR35, GPR6, GPR78, GPRC5A, GPRIN1, GPS2, GRAMD1A, GRIA2, GRID1, GRIN1, GRIN2A, GRIN3A, GRM1, GRM2,
GRM4, GRPEL1, GSE1, GSTCD, GSTK1, GSTO1, GSTP1, GSX1, GTF2A1, GTF2H1, GTF2I, GTF3C2, GTF3C3, GTF3C5, GTF3C6, GTPBP3, GTSF1, GUCY1A2, GULP1, GUSB, GYPA, GYPB, GYPE, H1-0, H1-2,
H1-4, H2AC11, H2AC12, H2AC13, H2AC15, H2AC17, H2AC4, H2AC8, H2AX, H2AZ1, H2BC11, H2BC12, H2BC15, H2BC17, H2BC5, H2BC8, H3-3A, H3-3B, H3C10, H3C2, H3P6, H4C11, H4C12, H4C2, H4C4,
H4C9, HADHA, HADHB, HAGH, HARS1, HARS2, HAUS7, HBA1, HBA2, HBQ1, HCFC1, HCFC1R1, HCG11, HCG18, HCN1, HCN2, HCN3, HDAC2, HDAC3, HDAC6, HDDC2, HEATR5B, HEBP2, HECTD1, HECTD3,
HEMGN, HERC1, HERC3, HERPUD2, HES1, HES2, HES3, HES4, HEXD, HEXIM1, HEY1, HFM1, HGS, HGSNAT, HHATL, HIBCH, HIC1, HIP1R, HIRA, HLTF, HMBOX1, HMBS, HMGA1, HMGCL, HMGCR,
HMGN2, HMGN4, HMGXB3, HMX3, HNF1A, HNMT, HNRNPA1, HNRNPA1P10, HNRNPA2B1, HNRNPA3, HNRNPAB, HNRNPD, HNRNPDL, HNRNPF, HNRNPH1, HNRNPH3, HNRNPK, HNRNPL, HNRNPLL, HNRNPR, HNRNPU, HNRNPUL1, HOXB4, HOXB9, HOXC4,
HOXC5, HOXC6, HPCA, HPCAL1, HPCAL4, HPF1, HPS4, HPS5, HRH3, HS3ST2, HSBP1, HSD17B1, HSD17B11, HSD17B7, HSF1, HSF2BP, HSF4, HSP90AA1, HSP90AB1, HSPA1L, HSPB1, HSPB2, HSPB2-C11orf52, HSPD1, HSPE1,
HSPE1-MOB4, HTR1A, HTR5A, HTRA2, IARS1, IBA57, ICAM1, ICE1, ID2, IDH1, IER2, IFI27L1, IFIT1B, IFT140, IGF2BP1, IGF2BP3, IGF2R, IGFBP6, IGSF22, IKBIP, IKBKG, IL10RB, IL13RA1, IL18BP, IL18RAP,
IL40, IL6R, IL6ST, ILRUN, IMMP2L, INA, INAFM1, INHA, INO80, INO80D, INPP5B, INSIG1, INSM2, INTS12, INTS13, INTS14, INTS2, INTS4, INTS5, INTS7, INTS9, INVS, IPO13, IPO9, IQCH,
IQCN, IQGAP2, IQSEC3, IQUB, IRF2, IRF2BPL, ISCA2, ISCU, ISYNA1, ITFG1, ITGA2B, ITGA5, ITGB1, ITGB1BP1, ITGB3BP, ITIH1, ITM2A, ITPKA, ITPR1, ITPR3, ITSN2, JADE2, JAGN1, JAK1, JAK2,
JKAMP, JMJD1C, JMJD6, JPT2, JRK, JUN, JUNB, JUND, KANSL2, KAT6A, KATNA1, KBTBD4, KCNB1, KCNC1, KCNC2, KCNC3, KCNH4, KCNH6, KCNH7, KCNH8, KCNJ6, KCNK12, KCNK3, KCNK5, KCNMB3,
KCNQ1OT1, KCNS2, KCTD20, KCTD3, KCTD5, KDELR1, KDM5B, KDM6A, KDM7A, KDSR, KEL, KHDC1, KHDRBS1, KIAA0232, KIAA0319L, KIAA1143, KIF15, KIF18B, KIF2C, KIFC3, KIRREL2, KLC1, KLF1, KLF10, KLF6,
KLHDC8B, KLHL17, KLHL2, KLHL20, KLHL21, KLHL22, KLHL27, KLHL5, KLHL7, KLK1, KMT2A, KMT2C, KMT2D, KMT2E, KNDC1, KNTC1, KPNB1, KPTN, KRCC1, KREMEN2, KRT10, KRT17, KRT18, KRT33A, KRT8,
KRT86, KYAT3, L1CAM, L3HYPDH, LAMB3, LAMP1, LAMP5, LAMTOR5, LAP3, LASP1, LATS1, LBR, LBX2, LENG8, LEPR, LEPROT, LETMD1, LGALS8-AS1, LGI4, LHFPL4, LHFPL5, LHX1, LHX3, LIG3, LIMD2,
LIN28A, LIN28B, LIN54, LIN9, LINC00235, LINC00273, LINC00339, LINC00467, LINC00485, LINC01011, LINC01547, LINC01816, LINC02897, LIPC, LMLN, LMNA, LMNB1, LMO2, LOC100128288, LOC100130691, LOC100131496, LOC100131564, LOC100240734, LOC100268168, LOC100270746,
LOC100287042, LOC100288069, LOC100289230, LOC100289361, LOC100505549, LOC100505795, LOC100507053, LOC100507217, LOC100507250, LOC100507346, LOC100507377, LOC100507557, LOC100507634, LOC100630918, LOC143666, LOC145783, LOC148709, LOC150776, LOC200726, LOC256880, LOC283922, LOC339807, LOC389705, LOC641746, LOC642361,
LOC643201, LOC643339, LOC644656, LOC647323, LOC648691, LOC728613, LOC728730, LOC728739, LOC728743, LOC729911, LOC81691, LPCAT3, LPXN, LRBA, LRCH1, LRCH4, LRIF1, LRIT2, LRP10, LRP11, LRP12, LRP6, LRR1, LRRC14, LRRC14B,
LRRC24, LRRC37A3, LRRC45, LRRC47, LRRC61, LRRC8B, LRRFIP2, LRSAM1, LRWD1, LSR, LTAP1, LTBR, LUC7L, LYL1, LYN, LYPD4, LYPLA2, LYSMD1, LZIC, LZTR1, LZTS2, MACO1, MACROD1, MACROH2A1, MAD1L1,
MAD2L1, MAD2L1BP, MADD, MAF1, MAFG, MAFG-AS1, MAGEF1, MALAT1, MAN1A1, MAN2A1, MAN2C1, MANEAL, MAP1A, MAP1B, MAP1LC3B2, MAP2K1, MAP2K5, MAP3K4, MAP3K5, MAP3K6, MAP4, MAP4K3, MAP4K5, MAPK1, MAPK11,
MAPK14, MAPK7, MAPK8IP1, MAPK8IP2, MAPKAPK3, MAPKAPK5, MAPKAPK5-AS1, MARCHF11, MARCHF4, MARCHF5, MARCKSL1, MAT2A, MAT2B, MATCAP1, MATCAP2, MATR3, MAX, MAZ, MBD6, MBNL1, MBOAT1, MCEE, MCM3, MCM4, MCM7,
MCRS1, MCU, MDK, MDM4, ME1, MEAF6, MED15, MED18, MED23, MED26, MEF2A, MEF2D, MEFV, MEIG1, MEIS2, MEPCE, MESP2, METAP2, METTL21A, METTL23, METTL2B, METTL5, MEX3A, MEX3B, MEX3C,
MEX3D, MFAP3L, MFGE8, MFSD1, MFSD11, MFSD12, MFSD2B, MGA, MGAT4B, MGAT5B, MIAT, MIB2, MICU1, MID1, MID1IP1, MIDN, MIER1, MIF4GD, MINDY1, MINDY2, MIR1179, MIR1205, MIR1207, MIR1224, MIR124-2,
MIR124-3, MIR1253, MIR1257, MIR1282, MIR1292, MIR130B, MIR132, MIR133B, MIR142, MIR146B, MIR1538, MIR17, MIR17HG, MIR182, MIR184, MIR18A, MIR1908, MIR193A, MIR212, MIR219A2, MIR219B, MIR22, MIR29A, MIR301B, MIR3143,
MIR3153, MIR3175, MIR3184, MIR3188, MIR3190, MIR3191, MIR320A, MIR3613, MIR3648-1, MIR3649, MIR3651, MIR3687-1, MIR3912, MIR3917, MIR3939, MIR423, MIR4257, MIR4258, MIR4426, MIR4466, MIR4472-2, MIR4521, MIR4523, MIR4633, MIR4658,
MIR4659A, MIR4659B, MIR4674, MIR4687, MIR4690, MIR4706, MIR4716, MIR4727, MIR4734, MIR4738, MIR4741, MIR4750, MIR4766, MIR4784, MIR4792, MIR612, MIR636, MIR648, MIR663A, MIR663B, MIR7-3, MIR7-3HG, MIR762, MIRLET7BHG, MISO1
